positive regulation of multicellular organism growth
Homo sapiens, Gene Ontology annotations

Any process that activates or increases the frequency, rate or extent of growth of an organism to reach its usual body size.

Identifier: GO:0040018
Synonyms: positive regulation of body growth; positive regulation of body size
Parent terms: is a regulation of multicellular organism growth; is a positive regulation of developmental growth; is a positive regulation of multicellular organismal process
Regulates: positively regulates multicellular organism growth
Aspect: biological process
Evidence codes: IC inferred by curator; IDA direct assay; IEA electronic annotation; IMP mutant phenotype; NAS non-traceable author statement

Genes annotated directly (7):
- GH1 (growth hormone 1): involved in, NAS PMID:1549776; IDA PMID:20110402; IDA PMID:7565946; IMP PMID:8496314
- GHR (growth hormone receptor): involved in, NAS PMID:1549776; IMP PMID:2813379
- GHRH (growth hormone releasing hormone): acts upstream of or within, IMP PMID:8421089
- GHRHR (growth hormone releasing hormone receptor): involved in, IMP PMID:8528260; IEA
- GHRL (ghrelin and obestatin prepropeptide): involved in, IC PMID:16511605
- GHSR (growth hormone secretagogue receptor): involved in, IMP PMID:16511605
- PPIB (peptidylprolyl isomerase B): involved in, IMP PMID:20089953

Genes annotated directly: involved in, IEA (5):
VIL1 EZR PLS1 SMO SH3PXD2B

Complexes and other annotated entities (1):
- Growth hormone receptor-ligand complex: involved in, NAS PMID:1549776
